Curated Gene Ontology annotations of one organism
Evidence codes: EXP inferred from experiment; ISS sequence or structural similarity

ATP hydrolysis activity (molecular function, GO:0016887)
- phoH2 (Protein PhoH2): enables, EXP PMID:25999286

GTPase activity (molecular function, GO:0003924)
- phoH2: enables, ISS

Organism: Thermobispora bispora DSM 43833
